Curated Gene Ontology annotations of one organism
Evidence codes: ISS sequence or structural similarity

N-acetyllactosaminide 3-alpha-galactosyltransferase activity (molecular function, GO:0047276)
- GGTA1 (N-acetyllactosaminide alpha-1,3-galactosyltransferase): enables, ISS

alpha-(1,2)-fucosyltransferase activity (molecular function, GO:0031127)
- FUT1 (Galactoside alpha-(1,2)-fucosyltransferase 1): enables, ISS

copper ion binding (molecular function, GO:0005507)
- SOD1 (Superoxide dismutase [Cu-Zn]): enables, ISS
- PRNP (Major prion protein): enables, ISS

glutathione peroxidase activity (molecular function, GO:0004602)
- GPX2 (Glutathione peroxidase 2): enables, ISS
- GPX1 (Glutathione peroxidase 1): enables, ISS
- GPX3 (Glutathione peroxidase 3): enables, ISS

identical protein binding (molecular function, GO:0042802)
- GPX3: enables, ISS

manganese ion binding (molecular function, GO:0030145)
- SOD2 (Superoxide dismutase [Mn], mitochondrial): enables, ISS

nitrite reductase activity (molecular function, GO:0098809)
- MB (Myoglobin): enables, ISS

oxygen carrier activity (molecular function, GO:0005344)
- MB: enables, ISS

peroxidase activity (molecular function, GO:0004601)
- MB: enables, ISS

phospholipid-hydroperoxide glutathione peroxidase activity (molecular function, GO:0047066)
- GPX2: enables, ISS
- GPX1: enables, ISS
- GPX4 (Phospholipid hydroperoxide glutathione peroxidase): enables, ISS

protein phosphatase 2B binding (molecular function, GO:0030346)
- SOD1: enables, ISS

protein-folding chaperone binding (molecular function, GO:0051087)
- SOD1: enables, ISS

selenium binding (molecular function, GO:0008430)
- GPX3: enables, ISS

superoxide dismutase activity (molecular function, GO:0004784)
- SOD1: enables, ISS
- SOD2: enables, ISS

zinc ion binding (molecular function, GO:0008270)
- SOD1: enables, ISS

Golgi apparatus (cellular component, GO:0005794)
- PRNP: located in, ISS

Golgi cisterna (cellular component, GO:0031985)
- GGTA1: located in, ISS

cytoplasm (cellular component, GO:0005737)
- SOD1: located in, ISS
- GPX1: located in, ISS
- GPX4: located in, ISS

cytoplasmic vesicle (cellular component, GO:0031410)
- SOD1: located in, ISS

cytosol (cellular component, GO:0005829)
- SOD1: located in, ISS
- GPX1: located in, ISS
- GPX4: located in, ISS

dendrite cytoplasm (cellular component, GO:0032839)
- SOD1: located in, ISS

extracellular region (cellular component, GO:0005576)
- GPX3: located in, ISS

membrane raft (cellular component, GO:0045121)
- PRNP: colocalizes with, ISS

mitochondrial inner membrane (cellular component, GO:0005743)
- COX4I1 (Cytochrome c oxidase subunit 4 isoform 1, mitochondrial): located in, ISS

mitochondrion (cellular component, GO:0005739)
- SOD1: located in, ISS
- GPX1: located in, ISS
- GPX4: located in, ISS

neuronal cell body (cellular component, GO:0043025)
- SOD1: located in, ISS

nucleus (cellular component, GO:0005634)
- SOD1: located in, ISS

plasma membrane (cellular component, GO:0005886)
- SOD1: colocalizes with, ISS
- PRNP: located in, ISS

protein-containing complex (cellular component, GO:0032991)
- SOD1: part of, ISS

sarcoplasm (cellular component, GO:0016528)
- MB: located in, ISS

arachidonate metabolic process (biological process, GO:0019369)
- GPX1: involved in, ISS
- GPX4: involved in, ISS

auditory receptor cell stereocilium organization (biological process, GO:0060088)
- SOD1: involved in, ISS

cellular response to oxidative stress (biological process, GO:0034599)
- SOD2: involved in, ISS

embryo implantation (biological process, GO:0007566)
- SOD1: involved in, ISS

glutathione metabolic process (biological process, GO:0006749)
- SOD1: involved in, ISS

glycoprotein biosynthetic process (biological process, GO:0009101)
- FUT1: involved in, ISS

heart contraction (biological process, GO:0060047)
- SOD1: involved in, ISS

hydrogen peroxide biosynthetic process (biological process, GO:0050665)
- SOD1: involved in, ISS

intracellular iron ion homeostasis (biological process, GO:0006879)
- SOD1: involved in, ISS

lipoxygenase pathway (biological process, GO:0019372)
- GPX1: involved in, ISS
- GPX4: involved in, ISS

locomotory behavior (biological process, GO:0007626)
- SOD1: involved in, ISS

muscle cell cellular homeostasis (biological process, GO:0046716)
- SOD1: involved in, ISS

myeloid cell homeostasis (biological process, GO:0002262)
- SOD1: involved in, ISS

negative regulation of ferroptosis (biological process, GO:0110076)
- GPX4: involved in, ISS

negative regulation of neuron apoptotic process (biological process, GO:0043524)
- SOD1: involved in, ISS

neurofilament cytoskeleton organization (biological process, GO:0060052)
- SOD1: involved in, ISS

olfactory bulb development (biological process, GO:0021772)
- FUT1: involved in, ISS

ovarian follicle development (biological process, GO:0001541)
- SOD1: involved in, ISS

peripheral nervous system myelin maintenance (biological process, GO:0032287)
- SOD1: involved in, ISS

positive regulation of MAPK cascade (biological process, GO:0043410)
- SOD1: acts upstream of or within, ISS

positive regulation of cell-matrix adhesion (biological process, GO:0001954)
- FUT1: involved in, ISS

positive regulation of cytokine production (biological process, GO:0001819)
- SOD1: involved in, ISS

positive regulation of endothelial cell migration (biological process, GO:0010595)
- FUT1: involved in, ISS

positive regulation of endothelial cell-matrix adhesion (biological process, GO:1904906)
- FUT1: involved in, ISS

positive regulation of sprouting angiogenesis (biological process, GO:1903672)
- FUT1: involved in, ISS

reactive oxygen species metabolic process (biological process, GO:0072593)
- SOD1: involved in, ISS

regulation of blood pressure (biological process, GO:0008217)
- SOD1: involved in, ISS

regulation of mitochondrial membrane potential (biological process, GO:0051881)
- SOD1: involved in, ISS

regulation of multicellular organism growth (biological process, GO:0040014)
- SOD1: involved in, ISS

regulation of transcription by RNA polymerase II (biological process, GO:0006357)
- SOD2: involved in, ISS

relaxation of vascular associated smooth muscle (biological process, GO:0060087)
- SOD1: involved in, ISS

removal of superoxide radicals (biological process, GO:0019430)
- MB: involved in, ISS
- SOD1: involved in, ISS

response to axon injury (biological process, GO:0048678)
- SOD1: involved in, ISS

response to ethanol (biological process, GO:0045471)
- SOD1: involved in, ISS

response to heat (biological process, GO:0009408)
- SOD1: involved in, ISS

response to hydrogen peroxide (biological process, GO:0042542)
- SOD1: involved in, ISS

response to oxidative stress (biological process, GO:0006979)
- GPX4: involved in, ISS

response to superoxide (biological process, GO:0000303)
- SOD1: involved in, ISS

retina homeostasis (biological process, GO:0001895)
- SOD1: involved in, ISS

sensory perception of sound (biological process, GO:0007605)
- SOD1: involved in, ISS

spermatogenesis (biological process, GO:0007283)
- SOD1: involved in, ISS
- GPX4: involved in, ISS

superoxide metabolic process (biological process, GO:0006801)
- SOD1: involved in, ISS

transmission of nerve impulse (biological process, GO:0019226)
- SOD1: involved in, ISS

Organism: Sapajus apella
